# Klf2 (Kruppel-like transcription factor 2 (lung))

Organism: Mus musculus
Source: ChIP-Atlas target genes
Method: ChIP-seq peaks within 1 kb of the transcription start site, averaged over public experiments; at most 1,000 genes are listed

Genes ranked by mean peak score (1000):
Zfp664, Ccdc92, Sdf4, B3galt6, Vkorc1l1, Psma2, Mrpl32, Mpp7, Ppp1cb, Nup50, Cdc34, Rab18, Pds5b, Ehmt1, Tmem116, Erp29, Tubd1, Rps6kb1, Safb2, Safb, Wdr18, Tsga10, Ranbp3, Rad21, Hsp90aa1,
Smarca4, Rab35, Herc4, Pou2f1, Parp6, Mrpl45, Upf1, Nup62, Il4i1b, Hnrnph1, Atf5, Sugp2, Armc6, Cep85, Ubr4, Srrm1, Get1, Capza2, Crtc1, Thap12, Phf12, Dazap1, Tia1, Esrra, Eif5a,
Ppp2ca, Txnl4a, Sap18b, Sap18, Ndel1, Naa12, Map4k1, Eif3k, Zfp433, Gm32687, Hinfp, Gmcl1, Wipi2, Patl1, Mypop, Sprtn, Exoc8, Metap1, Zbtb41, Actn4, Rab3gap2, Bbs2, Txndc11, Rock1, Rab33b,
Map2k7, Mlst8, Dpf2, Mycbp, Zc3h8, Khdrbs1, Chmp7, Cherp, Rapgef6, Zfp12, P4ha1, Mtch2, Vapb, Tubg1, Retreg3, Oard1, Nfya, Iqcc, Garin5a, Emc10, Sgta, Rad23b, Nadk, Rsrp1, Hint3,
Pgrmc2, Rab8a, Fam98a, Cog6, Bcas2, Tasor2, Fbxo5, Angptl6, Tfg, Ccnt2, Abcf3, Ppp6r1, Myd88, Acaa1a, Ndrg3, Dync1li1, Hp1bp3, Snrnp70, Prelid3b, Tcta, Rhoa, Preb, Mmaa, Vps13a, Rprd2,
Cep295, Smg9, Csnk1a1, Clpx, Yipf2, Timm29, Pomt1, Zfp638, Ccdc171, Tmem170b, Odc1, Grb2, Tmem106c, Cc2d1a, Brme1, Tent4a, Mapkap1, Birc6, Tmem106b, Tmed4, Psmc4, Msra, Hspa9, Eid1, Ctbp1,
Sdha, Ccdc127, Cop1, Rfxank, Mef2bl, Borcs8, Pagr1a, Fxr2, Usp37, Kdm5c, Cnot9, Spen, Wdfy2, Mvd, Pitpnb, Ints3, Atp6v0d1, Otulin, Zc3h14, Fnbp4, Tsacc, Cct3, Ints13, Fgfr1op2, Ralgapb,
Pabpc1, Rpsa, Ppp1r10, Pgam1, Mrps18b, Fignl1, Kash5, Arln, Map3k2, Bltp2, Sh3gl1, Ccar1, Kdm4c, Actr3, Slc39a10, Rab10, Shprh, Eif3a, Srsf1, Rabif, Sspn, Tm9sf2, Mknk1, Sgo1, Spring1,
Rnft2, Oser1, Rad23a, Hsf1, Bop1, Mis18a, Tigd5, Npm1, Eef1d, Dad1, Akap13, Abhd4, Gtf3c1, Katnip, Spg7, Cox5b, Specc1l, Fam219a, Dnai1, Banp, Mknk2, Zmynd19, Saysd1, Pola2, Msh3,
Dhfr, Msl2, Trim23, Trappc13, Shld3, Polr2b, Noa1, Cacybp, Tmem250, Tdp2, Acot13, Ccdc93, Gtf2f1, Etfdh, 4930579G24Rik, Zdhhc12, Sf3a2, Plekhj1, Casp2, Mcrs1, Xpo5, Polh, Gatd1, Fam220a, 2310061I04Rik,
Tbc1d15, Sec14l1, Hexim1, Cnot4, Yeats4, Rcbtb2, Chmp5, Bag1, Pard6b, Mrpl54, Mtrr, Fastkd3, Nr1d2, Cox6a1, Mapk7, Ralbp1, Kbtbd2, Stag1, Zbtb21, Zbtb43, Tmem43, Chchd4, Xpa, Cyrib, Rab1b,
Ttc3, Pigp, Fam151b, P4hb, Birc2, Man1b1, Heatr5b, Gpatch11, Sppl2b, Lsm7, Thop1, Sys1, Atp5mc2, 2310033P09Rik, Tmem120b, Zc3h18, Oga, Mga, Uvssa, Sae1, Ccser2, Tmed3, Gna11, Ppp1r8, Cdpf1,
Mrpl17, Pdcd5, Trappc1, Selenoi, Mink1, Cntrob, Rtn3, Alkbh5, Susd6, Ttc9c, Hnrnpul2, Egf, Abhd10, Ddx10, Pdcl3, Park7, Hmgn1, Ccs, Ccdc87, Akap8, Tssk6, Rps6ka5, Ndufa13, Suco, 3110040N11Rik,
Odad1, Pgap1, Rpl14, Xpo7, Mthfd1, Mbd1, Ppfia1, Spdye4b, Rbak, Lrrc42, Ift25, Srsf2, Nrf1, Mfsd11, Asnsd1, Asdurf, Kdsr, Kdm3a, Pcgf3, Mrs2, Zbed4, Pop7, Dhx34, Ctps1, Smyd3,
Pcnx3, Map3k11, Brap, Acad10, Zfp217, Taf1a, Bag6, Ran, Eps15l1, Cdc50a, Smarcc1, Slc35a4, Apbb3, Cfap97, Entpd6, Amz2, Irgq, Ino80c, B3galnt2, Tbc1d10b, Mylpf, Sfxn2, Hsdl2, Arl3, Zbtb14,
Kdm2a, Uspl1, Pcmtd1, Rab14, Nup58, Dazap2, Cdv3, Naa50, Atp6v1a, Trmt2a, Ranbp1, Wdr43, Cdc7, Smad4, Cnot8, BC005537, Pelo, Ndufa6, Ptk2, Clk4, BC049762, B230219D22Rik, Atp6v1g1, Leng8, Rnf38,
Arpc1a, Lsm2, Ints7, Dtl, Ezh2, Zmym4, Uso1, Rps5, G3bp2, 2300009A05Rik, Cep120, Rfc2, Eif1, Ccdc166, Timm21, Fbxo15, Ylpm1, Gtf2a1, Gopc, Usp12, Tbc1d7, Ywhag, Cc2d1b, Ergic3, 6430550D23Rik,
Fut8, Sinhcaf, U2af2, Slc9d1, Dcun1d2, Zfp281, Rnf170, Hook3, Slc3a2, Cdt1, Set, Naa40, Isca1, Kctd13, Pbdc1, Eif4g1, Zxdc, Selenof, Hs2st1, Gfod2, Vcf1, Mtnap1, Rbbp7, Zfp513, Uqcrc1,
Fem1c, Smim14, Zfp119a, Tada2b, Rmnd1, Rer1, Morn1, Cfap184, Camsap1, Dcph1, Srd5a1, Nsun2, Wdr89, Serinc3, Dcp1a, Cyth1, Wbp2, Sft2d3, Ccdc12, Znhit1, Plod3, Prmt2, Rnf149, Gnb1, Krcc1,
Ywhah, Ube3a, Fip1l1, Senp8, Myo9a, Arpc2, Ubac2, Ttll5, Ndufb10, Erg28, Nefh, Ap1b1, Cyp20a1, Eif4e, Zfat, Tbc1d20, Stk38, Gon4l, Upf2, Mphosph9, Mtrfr, Papss1, Eri1, Gtf3a, Atxn7l2,
Asap1, Stx12, Spry4, Ralgapa2, Rae1, Zfp959, Stau1, Paip2, Zfp873, Aifm1, Nup107, Wdr12, Ptrhd1, Pkmyt1, Lyst, Gatad2a, Cenpo, Carf, Sumf2, Ppa1, Mettl22, Nampt, Tpmt, Tmem65, Rassf1,
Kdm1b, Actb, Ubn2, Rad54b, Hibadh, Anxa5, 1810062G17Rik, Vars2, Tmx1, Cant1, Tpm1, Znfx1, U2af1, Pcgf1, Mex3c, Cmtr2, Selenot, Pofut2, Mthfsd, Ifnar1, Mtfmt, Sltm, Chrac1, Madd, Vps26b,
Rps12, Ncapd3, Smc6, Hnrnpa1, Gen1, Cbx5, Cfap410, Brk1, Elp6, Adss, Adh5, Wdsub1, Map3k14, Kbtbd3, Immt, Cbfb, Aip, Aasdhppt, Wrnip1, Slc30a5, Crocc, Usp22, Tmem127, Ilrun, Ciao1,
Pabir1, Katna1, Sympk, Sde2, Poli, Ncapg2, Mbd3, Kpna1, Foxa3, Adipor2, Trappc2b, Zfp119b, Rpl10, Ift172, Prkag1, Wwp1, Pcif1, Ascc1, Anapc16, Cks2, Polg2, Pdxdc1, Nomo1, Mpv17l, Tax1bp1,
Eif2s2, Gars1, Tmcc1, Zbtb8os, Tigar, Septin2, Rrbp1, Rbbp4, Hdlbp, Ints2, Wdr44, Samhd1, Rgl1, Arpc5, Map4, Vps13c, Mlh3, Fzr1, Camsap2, Rbx1, Sgf29, Pttg1ip, Zfp82, Vcpip1, Vamp3,
Rsbn1, Strn3, Ap4s1, Tmx3, Lsm14b, Fkbp1a, Cep250, Slc22a5, Sart1, Exosc2, Wasl, Tedc1, Atxn2l, 6430548M08Rik, Wnk1, Rbm4b, Morc3, Prps1l3, Mipol1, Exosc5, Enpp4, Bckdha, Atp6v1e1, Actr10, Aatf,
Wdr35, Pnn, Ddx56, Sesn1, Gpr19, Cep57l1, Acp1, Lig4, Esco1, Pcmtd2, Lamtor3, Cactin, Rnf8, Rfesd, Siral2, Slc16a1, Ppm1d, Ndufb4, Alg8, Zfp639, Dedd2, Iba57, Psma4, Mpdu1, Cxcr4,
AY074887, Lss, Tbca, Dcp2, Stk32c, Mtmr2, Lrrc27, Dtx2, Ube2d2a, Tnk2, Hspa4, Zdhhc16, Slc16a13, Fosb, Exosc1, Dlgap4, Dnmt1, Daglb, Bpnt1, Atl3, Nbeal1, Spryd7, Ndfip2, Ipmk, Wipf2,
Tmem69, Gpbp1l1, Skil, Oxnad1, Dph3, Vdac3, Tax1bp3, Prpf3, Emc6, Ahcyl2, Kremen1, Zfp213, Klf13, Ezh1, Dcaf1, Cipc, Sypl1, Mettl8, Hgs, Dcaf17, Arl16, Zfyve16, Atp6v1f, Gpx4, Usp38,
Dap, Grap2, Snw1, Atf2, Senp3, Slc25a23, Abca3, Abca17, Uqcc5, Shmt2, Txlna, Gmnn, D2hgdh, Mex3d, Alas1, Tbcb, Polr2i, Insig2, Gm5617, Serp1, Eif2a, Cdk4, Npat, Atm, Spast,
Mok, Zfp318, Top1, Chst12, Usp34, Slc38a12, Sertad1, Ppp4r2, Palb2, Nat9, Foxo3, Dctn5, Zfp619, Snap29, Rassf3, Pi4ka, Taf4b, Exosc8, Alg5, Lsm11, Wapl, Tomm7, Gatd3a, Trib2, Brd10,
Nisch, Haus6, Ube2r2, Sdccag8, Pkd2l2, Nfu1, Limk1, Cep170, Ube2v1, Rab1a, Ppib, Usp8, Cdc42, Zc3h15, Trim28, Slc39a14, Hspa8, Rcan3, Gm527, Btbd7, Ap1ar, Samtor, Ep400, Ctnnb1, Taok2,
Smarcb1, Ccna2, Nol7, Tarbp1, Pim3, Mbtps1, Arhgap35, Tent2, Polr2j, Jtb, Armc5, Adi1, Zfp696, Smdt1, Ccne1, Ube2k, Nudt9, H2-DMa, Brd2, Wwox, Mllt3, Lipt2, Chordc1, Ptbp3, Mrpl9,
Sdhaf4, Btf3, Zcchc7, Atp5f1d, Wdr19, Usp36, Rwdd2b, Dynlrb2, Unc45a, Uqcc2, Anapc11, Alyref, Taf4, Spata1, Gng5, Dvl1, Tmem63b, Mrpl14, Echdc1, Zfp395, Trim13, Csnk1g2, Rbsn, Mtmr12, Rpp38,
Nat10, Hmgxb3, Eid2b, Ube2s, Pccb, Ddx39b, Abcc5, Usp1, Cnp, Srrm2, Seh1l, Scaf11, Zyg11b, Pithd1, Hnrnpd, Cdk11b, Ube4a, Trappc9, Tigd2, Rps10, Map2k2, Eed, Pi4k2a, Nudt4, Mcfd2,
4921524J17Rik, Rpl5, Fam222b, Dffb, Cep104, Cse1l, Nucleolin, Hyls1, Spg11, H2-K1, S100a3, Nprl3, Mcoln1, Focad, Kifc1, Cct5, Atpsckmt, Utp18, Serbp1, Mbtd1, Kifap3, Lrrc61, Btrc, Agtpbp1, Scamp4,
Adat3, Tmf1, Stim2, Mecp2, Ctcf, Tmie, Eef1akmt1, Ccnf, Als2cl, Szrd1, Fkbp3, Polr2e, Usp21, Ppil4, Letmd1, Atp2b1, Unk, Rnf19b, Ell, Eif3j2, Eif3j1, Bcl7b, Ablim2, Nae1, Dot1l,
Ca7, Chmp3, Arfgap3, Abcf1, Pip4p1, Mri1, Ftl1, 2310057M21Rik, Zfp800, Tmem175, Gak, Fmc1, Fam227a, Dhx37, Cby1, Apc, Mlh1, Epm2aip1, B4galt5, Zfp94, Zfp2, Ythdf1, Pcbp1, Gtpbp6, Clcn5,
Bsg, Ing1, Asxl2, Fam177a2, Fam177a, Atg10, Slc18a1, Cep78, Atp6v1b2, Arrb2, Zbtb17, Yipf5, Ccni, 2010109A12Rik, Stk25, Mcph1, Golga1, Xrcc2, Hemk2, Emsy, Fam120c, Cenpf, Slc25a32, Dcaf13, Bcl2l12,
D3Ertd751e, Mob3a, Izumo4, Xrcc1, Stx7, Pinlyp, Nanp, Zfp180, Rab23, Gramd4, Snx14, Nagk, Etfrf1, Dnai7, Shld2, Glud1, Rtca, Pacc1, Eif4h, Cisd2, Usp10, Snap23, Kin, Ing3, Atp5f1c
